Gene set: H3K27me3 BJ hg19
Species: Homo sapiens
Database: Enrichr library ENCODE Histone Modifications 2015
Set type: genes marked by a histone modification in a cell type, from ChIP-seq
Resource: http://genome.ucsc.edu/ENCODE/downloads.html

Genes (2090):
A4GNT, ABCB4, ABCG4, ABHD1, ABHD12B, ABR, ABTB3, ACAN, ACHE, ACOXL, ACP7, ACSL6, ACTA1, ACTC1, ACTN2, ACVR1C, ADAM11, ADAM22, ADAM23, ADAM5, ADAMTS16, ADAMTS17, ADAMTS18, ADAMTS19, ADAMTS20,
ADAMTS8, ADAP1, ADAP2, ADCY1, ADCY2, ADCY8, ADCYAP1, ADD2, ADGRA1, ADGRB3, ADGRD2, ADGRG7, ADGRL1, ADGRV1, ADIPOQ, ADM2, ADORA2A-AS1, ADRA1A, ADRA2A, ADRA2C, ADRB1, AFAP1L2, AFF2, AGAP2, AGTR1,
AHSG, AHSP, AIF1L, AIFM3, AJAP1, AK4, ALDH1A2, ALDH1A3, ALDH1L1, ALK, ALKAL1, ALKAL2, ALOX15, ALOX5, ALX1, ALX3, AMER2, AMER3, AMN, ANK1, ANK3, ANKK1, ANKRD18A, ANKRD18DP, ANKRD19P,
ANKRD20A8P, ANKRD27, ANKRD30BL, ANKRD34B, ANKRD55, ANKRD6, ANKS1B, ANO2, ANO9, ANOS1, AP1M2, APC2, APOE, AQP10, AQP3, AQP5, ARFGEF3, ARHGAP40, ARHGAP6, ARHGAP8, ARHGAP9, ARHGEF26, ARHGEF26-AS1, ARHGEF7, ARID3C,
ARK2C, ARL5C, ARMC3, ARMH4, ART1, ARVCF, ARX, ASCL1, ASCL4, ASIC1, ASIC2, ASIC4, ASRGL1, ASTN1, ASTN2, ASXL3, ATCAY, ATOH1, ATP12A, ATP1A2, ATP1A3, ATP1B1, ATP1B2, ATP2A3, ATP2B2,
ATP2C2, ATP6V1C2, ATP7B, ATP8A2, ATRNL1, AVP, AVPR1A, AVPR1B, B3GALT5-AS1, B3GAT1, B3GAT2, B3GNT3, B3GNT4, B3GNT5, B3GNT7, B4GALNT3, B4GALNT4, BACH2, BAHD1, BAIAP3, BAMBI, BANF2, BARHL1, BARHL2, BARX1,
BARX2, BCAN, BCL11B, BCL2, BCL2L10, BDNF, BEAN1, BEGAIN, BEND4, BEND5, BEST2, BEX2, BHLHA9, BHLHE22, BHMT, BICDL1, BICDL2, BIK, BMI1, BMP2, BMP3, BMP4, BMP5, BMP6, BMP7,
BMPR1B, BNIP5, BRINP1, BRINP2, BRSK2, BSN, BSN-DT, BSPRY, BSX, BTC, BTN1A1, C11orf87, C11orf96, C12orf42, C14orf132, C14orf39, C16orf89, C19orf38, C1orf115, C1orf87, C1orf94, C1QL1, C1QL2, C1QL3, C1QL4,
C1QTNF4, C1QTNF5, C1QTNF7, C2CD4A, C2CD4B, C2CD4C, C2CD4D, C2orf72, C3orf70, C3orf80, C6orf141, C7orf57, C8orf34, C9orf152, CA14, CA2, CA4, CA7, CA8, CA9, CABP1, CABP7, CACNA1A, CACNA1D, CACNA1E,
CACNA1G, CACNA1H, CACNA2D2, CACNA2D3, CACNB2, CACNB4, CACNG4, CACNG6, CADM4, CADPS, CADPS2, CALB1, CALCA, CALCB, CALCR, CALY, CAMK1D, CAMK2B, CAMK2N2, CAMKV, CAMSAP3, CARMIL2, CASC15, CASKIN1, CATSPERZ,
CBLN1, CBX2, CBX7, CBX8, CCDC166, CCDC177, CCDC181, CCDC184, CCDC185, CCDC85A, CCDC88C, CCK, CCKAR, CCKBR, CCL11, CCNA1, CCND2, CCND3, CCNI2, CCNJL, CCNO, CCR7, CCSER1, CD177, CD1D,
CD200, CD24, CD34, CD38, CD70, CD72, CD8A, CDC20B, CDCP1, CDH1, CDH15, CDH18, CDH22, CDH23, CDH3, CDH4, CDH6, CDH8, CDHR1, CDK5R2, CDKN2A-AS1, CDO1, CDON, CDS1, CEBPA,
CELF3, CELF4, CELF5, CEP170B, CERS1, CFAP276, CFAP70, CFAP77, CFAP90, CFAP91, CFAP97D1, CFTR, CGN, CGNL1, CGREF1, CH25H, CHAD, CHAT, CHD5, CHDH, CHN2, CHP2, CHRD, CHRDL2, CHRM1,
CHRNA2, CHRNA3, CHRNA7, CHRNB1, CHST1, CHST6, CHST8, CIDEA, CIMAP1A, CIMAP3, CIMIP4, CITED1, CKM, CLDN3, CLEC2L, CLEC4GP1, CLGN, CLIC6, CLK3, CLRN2, CLSTN2, CLVS2, CMKLR2, CMPK2, CMTM2,
CMTM8, CNFN, CNGA3, CNIH3, CNKSR2, CNMD, CNPY1, CNR1, CNTFR, CNTN1, COBL, COCH, COL14A1, COL15A1, COL19A1, COL21A1, COL23A1, COL25A1, COL27A1, COL2A1, COL4A3, COL4A4, COL9A2, COL9A3, COMP,
COX6B2, CPAMD8, CPEB1, CPLX1, CPLX3, CPNE4, CPNE5, CPVL, CPXM1, CPZ, CR1, CR2, CRABP1, CRACDL, CRB3, CRCT1, CREG2, CRH, CRHBP, CRIP1, CRLF1, CRMP1, CRTAC1, CRX, CRYBA2,
CRYBG1, CSMD2, CSMD3, CSPG5, CTNND2, CTSV, CTTNBP2, CUX2, CWH43, CXADR, CXCL1, CXCL14, CXCL16, CXCL17, CXCR4, CXXC4, CYGB, CYP1A1, CYP1B1, CYP24A1, CYP26A1, CYP26B1, CYP27B1, CYP2S1, CYP2W1,
CYP4F22, CYYR1, DACH1, DACH2, DAPK1, DBX1, DBX2, DCHS1, DCHS2, DCLK1, DCTN2, DDX25, DEFB124, DEGS2, DGAT2, DGKG, DGKZ, DIO3, DIRAS2, DISP2, DKK2, DLK1, DLL1, DLL3, DLL4,
DLX1, DLX3, DLX5, DLX6, DMRT1, DMRT2, DMRT3, DMRTA1, DMRTA2, DNAH11, DNAH2, DNAH8, DNAI1, DNAJB8, DNAJC22, DNER, DNM3, DOC2A, DOC2B, DOC2GP, DOCK3, DOCK8, DOCK8-AS1, DOK6, DOK7,
DPY19L2P4, DPYS, DPYSL2, DPYSL4, DPYSL5, DRAXIN, DRC11, DRC5, DRD2, DSG2, DTX1, DUOX1, DUOX2, DUOXA1, DUOXA2, DUSP15, DUSP26, DUSP3, DUSP4, DYDC1, DYDC2, DYNC1I1, DYRK4, DYSF, E2F8,
EBF2, EBF3, EBI3, ECEL1P2, EDA, EDIL3, EFCC1, EFNA1, EFNA2, EFNA3, EFNA5, EFNB3, EGFEM1P, EGFL6, EGFLAM, EGLN3, EGR2, EGR3, EGR4, EIF4E1B, EIF4E3, ELAPOR1, ELAPOR2, ELAVL3, ELFN2,
ELMOD1, ELOVL2, ELOVL3, ELOVL4, ELOVL7, EMBP1, EMID1, EMILIN3, EML6, EMX1, EN1, ENPP5, ENTPD2, ENTPD3, ENTREP1, ENTREP2, EOMES, EPB41L4A, EPB41L4A-DT, EPC2, EPDR1, EPHA10, EPHA3, EPHA5, EPHA6,
EPHA7, EPHA8, EPHB6, EPN3, EPO, ERBB3, ERBB4, ERC2, ERICH3, ERN2, ERO1B, ERVMER34-1, ESAM, ESPN, ESRP1, ESRRG, ESX1, ESYT3, ETNPPL, EVX1, EVX2, EYA2, EYA4, F11R, F2RL1,
FA2H, FAAH, FADS6, FAM117A, FAM120A2P, FAM124A, FAM131B, FAM13C, FAM149A, FAM163A, FAM169A, FAM170B, FAM174B, FAM181B, FAM184B, FAM201A, FAM219A, FAM47E-STBD1, FAM78B, FAM81A, FBLL1, FBN3, FBXL15, FBXL16, FBXL21P,
FBXO39, FBXO41, FBXW12, FERD3L, FEZF1, FEZF2, FGD3, FGF10, FGF11, FGF13, FGF14, FGF17, FGF9, FGFR2, FHIP1A, FHL1, FIBCD1, FIGLA, FIGN, FIGNL2, FLJ16779, FLJ22184, FLJ32063, FLJ43390, FLJ44511,
FLJ45983, FLT3, FLT4, FMNL3, FNDC1, FNDC4, FNDC5, FOLR2, FOXA1, FOXA3, FOXB1, FOXB2, FOXD3, FOXE1, FOXG1, FOXH1, FOXI3, FOXJ1, FOXL2, FOXL2NB, FOXN4, FOXP2, FREM2, FREM3, FRMD3,
FRMPD1, FRRS1L, FSTL4, FXYD6, FXYD6-FXYD2, FZD3, GAB3, GABRA4, GABRB1, GABRB2, GABRQ, GAD1, GAD2, GALNT12, GALNT16, GALNT18, GALNT9, GALNTL6, GALR1, GALR2, GAPDHS, GAREM1, GAREM2, GAS7, GASK1A,
GATA5, GATA6, GATM, GBX1, GBX2, GCGR, GCKR, GCM2, GDAP1L1, GDF1, GDF7, GFI1, GFRA3, GFRA4, GHR, GHSR, GIPC2, GIPC3, GJB2, GJB3, GJB6, GJD2, GLB1L3, GLDC, GLDN,
GLP1R, GLS2, GNA14, GNAO1-AS1, GNG13, GNG4, GNG7, GP5, GPAT3, GPC4, GPC5, GPM6A, GPR101, GPR12, GPR149, GPR158, GPR160, GPR162, GPR179, GPR25, GPR27, GPR37, GPR4, GPR61, GPR63,
GPR78, GPR83, GPR88, GPRC5B, GPRC5C, GPRIN3, GREB1L, GRHL2, GRHL3, GRIA2, GRIA4, GRID1, GRID2, GRIK1, GRIK3, GRIK5, GRIN1, GRIN2A, GRIN2B, GRIN2C, GRIN2D, GRIN3B, GRK3, GRM2, GRM6,
GRM8, GRP, GSC, GSC2, GSG1L, GSX1, GSX2, GUCY1A1, GUCY1A2, GUCY2D, HAAO, HAND1, HAP1, HAPLN1, HAPLN4, HAS1, HBA1, HBA2, HBM, HCG4, HCN4, HCRTR1, HCRTR2, HDAC9, HECW1,
HERC6, HES2, HES3, HES6, HEY2, HHIP, HID1, HIF3A, HJV, HLF, HMGB3P1, HMGCS2, HMX2, HMX3, HNF1B, HOMER2, HOOK1, HOXD1, HOXD13, HPCA, HPCAL4, HPGD, HPSE2, HR, HRH3,
HRK, HS3ST2, HS3ST4, HS3ST6, HS6ST3, HSD11B2, HSF4, HSPA12B, HTR1B, HTR2A, HTR3B, HTR6, HTR7, HUNK, HVCN1, ICA1, ICOSLG, IFITM5, IFNA5, IFNA6, IGDCC3, IGDCC4, IGF2, IGF2-AS, IGF2BP1,
IGF2BP3, IGFBP2, IGFBPL1, IGFL3, IGFL4, IGSF21, IGSF3, IGSF9, IGSF9B, IHH, IKZF1, IL10, IL12RB2, IL17C, IL17RB, IL17REL, IL1R2, IL1RAPL2, IL20RA, IL5, ILDR2, INA, INAVA, INHBB, INSM1,
INSM2, INSRR, INSYN1, IQGAP2, IQSEC1, IQSEC2, IRF4, IRS4, ISLR2, ISM1, ISM2, ITGA11, ITGA6, ITGA9, ITGB4, ITIH1, ITIH5, ITM2C, ITPR1, JAG2, JAKMIP1, JAM2, JPH1, JPH3, JPH4,
KAAG1, KANK1, KANK3, KANK4, KBTBD11, KCNA1, KCNA3, KCNA6, KCNA7, KCNB2, KCNC1, KCNC2, KCND2, KCND3, KCNE3, KCNF1, KCNG3, KCNG4, KCNH1, KCNH2, KCNH3, KCNH4, KCNH8, KCNIP4, KCNJ11,
KCNJ12, KCNJ2, KCNJ2-AS1, KCNJ4, KCNJ5, KCNJ6, KCNJ9, KCNK10, KCNK12, KCNK13, KCNK3, KCNK4, KCNK9, KCNMB4, KCNN1, KCNQ1, KCNQ1DN, KCNQ2, KCNQ3, KCNQ4, KCNS2, KCNS3, KCNV1, KCP, KCTD8,
KDF1, KDR, KIAA1217, KIF21B, KIF25, KIF26A, KIF5A, KIF5C, KISS1R, KIT, KL, KLC3, KLF1, KLHDC7B, KLHL32, KLHL35, KLHL40, KLK10, KLRG2, KREMEN1, KREMEN2, KRT18P55, KRT222, KRT28, KRTAP5-6,
KSR2, L1TD1, L3MBTL4, LAD1, LAMA5, LAMP5, LARGE2, LDLRAD1, LDLRAD4, LEF1, LEP, LGI2, LGI3, LGR5, LGR6, LHCGR, LHFPL3, LHX1, LHX3, LHX4, LHX5, LHX6, LHX8, LHX9, LIN28A,
LIN28B, LINC00092, LINC00261, LINC00273, LINC00466, LINC00473, LINC00575, LINC01551, LINGO1, LINGO3, LIPG, LIPK, LIPN, LKAAEAR1, LLGL2, LMF1, LMO1, LMTK1, LMTK3, LMX1A, LMX1B, LOC100128811, LOC100129620, LOC100130148, LOC100130992,
LOC100131176, LOC100132111, LOC100144602, LOC100190938, LOC100233209, LOC100287482, LOC100288748, LOC100505483, LOC100505746, LOC100506409, LOC100506421, LOC100507003, LOC100507043, LOC100507050, LOC100507055, LOC100507218, LOC100507421, LOC100507424, LOC145663, LOC146513, LOC149950, LOC154860, LOC157627, LOC253962, LOC254099,
LOC255167, LOC283731, LOC284395, LOC284798, LOC284801, LOC285084, LOC285484, LOC285547, LOC285548, LOC286002, LOC286189, LOC339166, LOC339524, LOC388630, LOC389332, LOC389634, LOC400456, LOC401022, LOC401074, LOC401463, LOC402160, LOC440461, LOC440925, LOC441177, LOC641518,
LOC643802, LOC643923, LOC644145, LOC644248, LOC645206, LOC646498, LOC646576, LOC653486, LOC80054, LOC91149, LONRF2, LONRF3, LORICRIN, LPAR3, LPL, LPO, LRAT, LRATD1, LRFN2, LRFN5, LRGUK, LRP1B, LRP2, LRRC10, LRRC10B,
LRRC26, LRRC43, LRRC4B, LRRC71, LRRC75A, LRRN1, LRRTM1, LRRTM3, LRTM2, LSR, LTK, LVRN, LY6H, LYSMD2, LZTS3, MACF1, MACROH2A2, MAD2L2, MADCAM1, MAFA, MAFB, MAG, MAK, MAL2, MAN1C1,
MAP3K1, MAP3K21, MAP6, MAP7, MAP7D2, MAPK4, MAPK8IP2, MAPKAPK2, MAPRE2, MARCHF11, MARCHF9, MARK1, MARVELD3, MAST1, MAST3, MAST4, MATK, MATN3, MCAM, MCC, MCF2L, MCF2L-AS1, MCF2L2, MCIDAS, MCOLN2,
MCOLN3, MCTP1, MDFI, MECOM, MEGF10, MEGF11, MEGF6, MEIOC, MEIS3, MEOX2, MERTK, METTL22, METTL24, MFRP, MFSD6L, MGAT3, MGAT4A, MGAT5B, MGC45800, MIAT, MINAR1, MIP, MIR1179, MIR124-1, MIR124-2,
MIR1247, MIR1258, MIR129-2, MIR1324, MIR1471, MIR148A, MIR190B, MIR203A, MIR203B, MIR3131, MIR3621, MIR3648-1, MIR3663, MIR3665, MIR3687, MIR4281, MIR4488, MIR4520-1, MIR4520-2, MIR4526, MIR4639, MIR4783, MIR4787, MIR4792, MIR663A,
MIR9-1, MIR9-2, MIR9-2HG, MLNR, MLXIPL, MLYCD, MMD, MMD2, MMP24, MMP25, MMP28, MOB3B, MOCS1, MOGAT1, MOGAT3, MOS, MPHOSPH6, MPL, MPPED1, MPPED2, MPZL2, MRAP2, MRGPRE, MRGPRX2, MSC,
MSI1, MSX2, MSX2P1, MT1A, MT1F, MT1G, MT1H, MT1JP, MT3, MTCL3, MTLN, MTMR7, MTNR1A, MTNR1B, MTUS1, MUC12, MYBPC2, MYCL, MYCN, MYCNOS, MYH11, MYLIP, MYO15B, MYO5A, MYO5B,
MYO5C, MYOD1, MYOZ3, MYRF, MYRIP, N4BP3, NALF1, NANOG, NAT16, NCAM1, NCAN, NCCRP1, NCMAP, NDNF, NDRG2, NDRG4, NDST3, NEBL, NECAB1, NECAB2, NEFH, NEFL, NEFM, NEIL1, NELL1,
NETO1, NEURL1, NEUROD1, NEUROD2, NEUROG2, NEUROG3, NEXMIF, NFE2, NGB, NHLH2, NINJ2, NKAIN1, NKAIN2, NKAIN3, NKAIN4, NKD1, NKD2, NKX1-2, NKX2-1, NKX2-2, NKX2-3, NKX2-4, NKX2-6, NKX2-8, NKX3-2,
NKX6-1, NKX6-2, NKX6-3, NLRP6, NMBR, NMNAT2, NMRK2, NMU, NMUR1, NODAL, NOL4, NOS1AP, NOTO, NOVA1, NOVA2, NOXO1, NPAS1, NPAS3, NPAS4, NPBWR1, NPFFR1, NPHS2, NPM2, NPNT, NPPB,
NPPC, NPR1, NPTXR, NPW, NPY, NPY1R, NPY2R, NPY4R, NPY5R, NR2E1, NR3C2, NR5A2, NR6A1, NRCAM, NRG1, NRG3, NRIP2, NRIP3, NRN1, NRROS, NSG1, NSUN7, NT5C1A, NTF3, NTM,
NTN1, NTRK2, NTRK3, NTSR1, NUP210, NUP210P1, NWD2, NXPH1, NXPH2, NXPH4, OCA2, OCLN, OLFM2, OLIG1, OLIG2, OLIG3, ONECUT1, ONECUT2, OOEP, OPRD1, OPRK1, OR2K2, OSBP2, OTOP1, OTOP2,
OTOP3, OTP, OTX2, OTX2-AS1, OVOL1, OXGR1, P2RX2, P2RY1, P2RY2, P2RY6, PADI2, PAK1, PAK5, PAK6-AS1, PALD1, PALM, PALM2AKAP2, PALM3, PAPLN, PAQR5, PAQR9, PARM1, PAX1, PAX4, PAX5,
PAX9, PCDH1, PCDH10, PCDH17, PCDH19, PCDH7, PCDH8, PCDHAC1, PCDHGA5, PCDHGB2, PCED1B, PCOLCE2, PCP4L1, PCSK1, PCSK1N, PCSK2, PCSK6, PCSK9, PDE10A, PDE1B, PDE1C, PDE2A, PDE4A, PDE8B, PDE9A,
PDGFA, PDGFB, PDGFD, PDGFRL, PDLIM3, PDX1, PDZRN4, PENK, PERP, PF4V1, PFN3, PGCKA1, PGGHG, PGR, PHF24, PHOX2A, PHOX2B, PHYHIP, PHYHIPL, PIANP, PIEZO2, PIK3AP1, PIP5K1B, PITPNM3, PITX2,
PITX3, PKD2L1, PKDCC, PKDREJ, PKHD1L1, PKP2, PLA2G3, PLA2G7, PLAAT5, PLAGL1, PLCG2, PLCL1, PLCXD3, PLD5, PLEKHA7, PLEKHD1, PLEKHG1, PLEKHG6, PLK5, PLLP, PLPP2, PLPPR1, PLPPR5, PLXDC1, PLXDC2,
PLXNA4, PLXNC1, PMP22, PNCK, PNMA2, PNMT, PNOC, PNPLA5, PODXL, PODXL2, POM121L2, POMC, PON3, POU3F1, POU3F2, POU3F3, POU4F1, POU4F2, POU4F3, PPARA, PPARG, PPEF2, PPFIA3, PPM1E, PPM1L,
PPP1R14C, PPP1R16B, PPP1R1A, PPP1R1B, PPP1R3B, PPP1R9A, PPP2R2C, PPP4R4, PRDM12, PRDM13, PRDM14, PRDM16, PRDM16-DT, PRDM6, PREX2, PRICKLE1, PRKAG2, PRKCB, PRKCG, PRKCH, PRKCQ, PRKCZ, PRLHR, PRLR, PRMT2IP,
PRMT8, PROB1, PROK1, PROK2, PROM1, PROX1, PRPH, PRR18, PRR29, PRR30, PRR35, PRR5, PRRT4, PRSS16, PRSS33, PRUNE2, PRXL2A, PSD, PSD2, PTCH1, PTCHD1, PTF1A, PTGDR, PTGER2, PTGER3,
PTGER4, PTGIS, PTH2, PTH2R, PTHLH, PTPN3, PTPN5, PTPRD, PTPRN, PTPRN2, PTPRO, PTPRT, PTPRZ1, PURG, PUS3, PVALEF, PYDC1, QRFPR, R3HDML, RAB11FIP4, RAB19, RAB39A, RAB3C, RAB3IP, RAB6B,
RAET1L, RALYL, RAMP2, RAP1GAP, RAPGEF4, RAPGEF5, RARRES2, RASEF, RASGEF1A, RASGEF1B, RASGEF1C, RASGRF1, RASGRF2, RASGRP1, RASGRP2, RASL10A, RASL11B, RASL12, RASSF10, RASSF5, RASSF6, RAX, RBM20, RBP4, RBP7,
RBPMS2, RCAN2, RCSD1, RDH13, RDH8, REEP1, REEP5, RELN, REM1, RERG, RESP18, REST, RET, RETREG1, RFX4, RFX6, RGCC, RGMA, RGS16, RGS17, RGS6, RGS7, RGS7BP, RGS9BP, RHBDL3,
RHCG, RHOBTB1, RHOV, RIC3, RIIAD1, RIMKLA, RIMS1, RIMS4, RIPPLY2, RLN3, RND1, RNF125, RNF157, RNF175, RNF180, RNF182, RNF183, RNF222, RNF39, ROBO1, ROBO2, ROBO3, ROR2, RORA, RORB,
RPL38, RPP25, RPRM, RPRML, RPS6KA2, RRAGD, RSPO1, RSPO2, RSPO3, RTBDN, RTKN, RTN1, RTN2, RTN4RL1, RTN4RL2, RUBCNL, RUNDC3B, RXFP3, RXRG, RYR2, S1PR5, SACK1B, SALL2, SALL3, SAMD5,
SATB2, SAXO5, SBK1, SBSPON, SCAMP5, SCARA5, SCGB1C1, SCGB3A1, SCIN, SCN2B, SCNN1B, SCNN1G, SCRT1, SCTR, SCUBE2, SCUBE3, SDK1, SDK2, SELENOV, SEMA3E, SEMA3F, SEMA6A, SEMA6D, SEPTIN3, SERTM1,
SESN3, SEZ6L, SEZ6L2, SFMBT2, SFRP2, SFRP4, SFRP5, SFTA3, SFTPC, SGPP2, SGSM1, SH2D3A, SH3BGRL2, SH3BP5, SH3GL2, SH3GL3, SHANK3, SHD, SHE, SHH, SHISA2, SHISA3, SHISA6, SHISA7, SHISA8,
SHISA9, SHISAL2A, SHISAL2B, SIAH3, SIDT1, SIX3, SIX6, SKOR1, SLAIN1, SLC10A4, SLC15A1, SLC16A10, SLC16A11, SLC16A12, SLC16A6, SLC16A9, SLC17A7, SLC17A8, SLC18A1, SLC18A3, SLC1A2, SLC22A16, SLC22A23, SLC22A3, SLC22A31,
SLC24A3, SLC26A10P, SLC26A4, SLC26A5, SLC27A2, SLC29A2, SLC2A14, SLC2A4, SLC30A10, SLC30A2, SLC30A3, SLC32A1, SLC34A2, SLC35D3, SLC35F1, SLC35F4, SLC38A3, SLC38A8, SLC40A1, SLC44A3, SLC4A11, SLC4A5, SLC5A5, SLC5A8, SLC60A1,
SLC6A1, SLC6A15, SLC6A2, SLC6A20, SLC6A3, SLC6A4, SLC6A5, SLC6A7, SLC7A10, SLC7A14, SLC7A2, SLC8A2, SLC8A3, SLC9A2, SLC9A3, SLCO2A1, SLCO4A1, SLCO5A1, SLFN12L, SLFN13, SLIT1, SLITRK1, SLITRK3, SLITRK5, SMIM24,
SMOC1, SMPDL3B, SNAI3, SNAP91, SNCA, SNCB, SNTG1, SNX10, SNX16, SNX22, SNX31, SNX32, SOBP, SORBS3, SORCS2, SORCS3, SORL1, SOST, SOWAHA, SOWAHB, SOX1, SOX14, SOX17, SOX18, SOX2,
SOX21, SOX3, SOX5, SOX7, SOX9, SP5, SP6, SP7, SP8, SP9, SPAG6, SPATA31J1, SPATA6L, SPATS1, SPECC1, SPIB, SPINK2, SPINT1, SPMAP2, SPMIP2, SPNS2, SPOCK2, SPON1, SPSB4, SPTSSB,
SPX, SRD5A2, SRGAP3, SRMS, SRP68, SRSF12, SRY, SSTR2, ST14, ST3GAL6, ST6GAL2, ST6GALNAC1, ST6GALNAC2, ST8SIA1, ST8SIA2, ST8SIA4, ST8SIA5, STAC2, STK17B, STK32A, STMND1, STOX1, STOX2, STRBP, STRIP2,
STUM, STXBP5L, SULT4A1, SUSD4, SUSD5, SV2B, SV2C, SYBU, SYCP1, SYCP2L, SYK, SYMPK, SYN2, SYN3, SYNDIG1, SYNPR, SYT10, SYT12, SYT13, SYT15, SYT17, SYT2, SYT3, SYT6, SYT7,
SYT9, TAC1, TACR1, TACSTD2, TAFA2, TAFA4, TAFA5, TAL1, TAMALIN, TAS2R60, TBC1D1, TBC1D30, TBR1, TBX1, TBX20, TBX21, TBX4, TBXT, TCEAL5, TCF15, TCF21, TCF24, TCHH, TCP10L, TDRD10,
TESC, TF, TFAP2B, TFAP2D, TFAP2E, TFCP2L1, TG, TGFA, THBD, THBS4, THPO, THRB, THSD7A, TIAM1, TINCR, TLCD3B, TLCD4-RWDD3, TLL1, TLL2, TLR2, TLX2, TLX3, TMC5, TMC6, TMC8,
TMCC3, TMED3, TMEFF2, TMEM108, TMEM121B, TMEM130, TMEM132E, TMEM132E-DT, TMEM145, TMEM150C, TMEM151A, TMEM151B, TMEM163, TMEM178A, TMEM196, TMEM200C, TMEM215, TMEM221, TMEM229A, TMEM235, TMEM255A, TMEM26, TMEM266, TMEM277P, TMEM51,
TMEM51-AS1, TMEM59L, TMEM61, TMEM63C, TMEM74, TMEM74B, TMEM8B, TMIE, TMOD1, TMOD2, TMPRSS2, TNFRSF11A, TNFRSF13C, TNFRSF1B, TNFRSF8, TNFRSF9, TNK1, TOM1L1, TOX3, TP73, TPD52L1, TPM3, TRABD2A, TRIL, TRIM17,
TRIM36, TRIM67, TRIM71, TRIM72, TRPA1, TRPM2, TSHR, TSHZ2, TSLP, TSPAN12, TSPAN15, TSPAN2, TSPAN33, TSPEAR, TTBK1, TTC22, TTC39A, TTC9, TTC9B, TTLL6, TTLL9, TTPA, TUBA4A, TUBB2B, TUBB4A,
TULP1, TVP23A, UBE2QL1, UCN, UCP1, UGT8, ULBP1, UNC45B, UNC5A, UNC5B, UNC5C, UNC5D, UPB1, UPK3A, USP43, UTF1, VANGL2, VASH1, VASH2, VAT1L, VAV3, VAX1, VAX2, VCAN, VDR,
VGLL2, VIL1, VSNL1, VSTM2A, VSTM2B, VSX2, VWA2, VWA3B, VWA5B2, VWDE, WDR17, WDR86, WFDC2, WIF1, WIPF3, WNK2, WNT1, WNT10B, WNT11, WNT16, WNT2, WNT3, WNT3A, WNT4, WNT6,
WNT7A, WNT7B, WNT9B, WRAP73, WRN, WSCD1, WT1, WT1-AS, XKR7, YBX2, YBX3P1, ZACN, ZAR1, ZBTB16, ZBTB34, ZBTB7C, ZBTB8B, ZCCHC12, ZDBF2, ZDHHC11, ZDHHC22, ZFHX2, ZFPM2, ZFYVE28, ZIC2,
ZIC5, ZMAT4, ZMYND15, ZNF232, ZNF385B, ZNF595, ZNF608, ZNF7, ZNF704, ZNF718, ZNF804B, ZNF853, ZPBP2, ZRANB2-AS1, ZSWIM5
